Organism: Canis lupus familiaris
Source: Gene Ontology annotations
Aspect: molecular function
Evidence codes: IBA biological aspect of ancestor; IEA electronic annotation

Genes annotated directly (2):
- SMUG1 (single-strand-selective monofunctional uracil-DNA glycosylase 1): enables, IEA
- NTHL1 (nth like DNA glycosylase 1): enables, IBA; IEA

GO term: oxidized pyrimidine nucleobase lesion DNA N-glycosylase activity
Catalysis of the removal oxidized pyrimidine bases by cleaving the N-C1' glycosidic bond between the oxidized pyrimidine and the deoxyribose sugar. The reaction involves formation of a covalent enzyme-pyrimidine base intermediate. Release of the enzyme and free base by a beta-elimination or a beta, gamma-elimination mechanism results in the cleavage of the DNA backbone 3' of the apyrimidinic (AP) site.
Identifier: GO:0000703
Synonyms: oxidized pyrimidine base lesion DNA N-glycosylase activity
Parent terms: is a oxidized base lesion DNA N-glycosylase activity
